Organism: Homo sapiens
Source: miEAA, miRWalk GO mature

microRNAs (5):
- hsa-miR-1-3p
- hsa-miR-128-3p
- hsa-miR-346
- hsa-miR-7-5p
- hsa-miR-93-3p

microRNA set: GO0050966 detection of mechanical stimulus involved in sensory perception of pain
